# GOBP_RECEPTOR_METABOLIC_PROCESS

Organism: Homo sapiens
Source: MSigDB 2026.2.Hs, GO biological process

receptor metabolic process

Members (73):
- PEX5 (peroxisomal biogenesis factor 5)
- ITCH (itchy E3 ubiquitin protein ligase)
- PTPN1 (protein tyrosine phosphatase non-receptor type 1)
- SNX17 (sorting nexin 17)
- BECN1 (beclin 1)
- TGFB1 (transforming growth factor beta 1)
- REP15 (RAB15 effector protein)
- ANXA2 (annexin A2)
- INPP5F (inositol polyphosphate-5-phosphatase F)
- VAMP3 (vesicle associated membrane protein 3)
- SCRIB (scribble planar cell polarity protein)
- PEX2 (peroxisomal biogenesis factor 2)
- GPRASP1 (G protein-coupled receptor associated sorting protein 1)
- SH3GLB1 (SH3 domain containing GRB2 like, endophilin B1)
- ECE1 (endothelin converting enzyme 1)
- LMTK2 (lemur tail kinase 2)
- CTSD (cathepsin D)
- SNX27 (sorting nexin 27)
- PCSK9 (proprotein convertase subtilisin/kexin type 9)
- GRIA1 (glutamate ionotropic receptor AMPA type subunit 1)
- ABCA2 (ATP binding cassette subfamily A member 2)
- HAMP (hepcidin antimicrobial peptide)
- LAPTM5 (lysosomal protein transmembrane 5)
- PEX12 (peroxisomal biogenesis factor 12)
- RAMP3 (receptor activity modifying protein 3)
- MTMR2 (myotubularin related protein 2)
- PHETA2 (PH domain containing endocytic trafficking adaptor 2)
- RAB11B (RAB11B, member RAS oncogene family)
- AP1AR (adaptor related protein complex 1 associated regulatory protein)
- LDLR (low density lipoprotein receptor)
- SNX16 (sorting nexin 16)
- OPTN (optineurin)
- NSG1 (neuronal vesicle trafficking associated 1)
- ARFGEF2 (ARF guanine nucleotide exchange factor 2)
- EPS15 (epidermal growth factor receptor pathway substrate 15)
- NSF (N-ethylmaleimide sensitive factor, vesicle fusing ATPase)
- PEX6 (peroxisomal biogenesis factor 6)
- SNX31 (sorting nexin 31)
- BECN2 (beclin 2)
- USP9X (ubiquitin specific peptidase 9 X-linked)
- MYLIP (myosin regulatory light chain interacting protein)
- RAB29 (RAB29, member RAS oncogene family)
- TRAT1 (T cell receptor associated transmembrane adaptor 1)
- PEX10 (peroxisomal biogenesis factor 10)
- ARAP1 (ArfGAP with RhoGAP domain, ankyrin repeat and PH domain 1)
- APOE (apolipoprotein E)
- FURIN (furin, paired basic amino acid cleaving enzyme)
- ZNRF3 (zinc and ring finger 3)
- PSEN1 (presenilin 1)
- MVB12A (multivesicular body subunit 12A)
- PHETA1 (PH domain containing endocytic trafficking adaptor 1)
- SNCA (synuclein alpha)
- RNF43 (ring finger protein 43)
- SORL1 (sortilin related receptor 1)
- NEDD4L (NEDD4 like E3 ubiquitin protein ligase)
- EHD3 (EH domain containing 3)
- NSG2 (neuronal vesicle trafficking associated 2)
- PIK3R4 (phosphoinositide-3-kinase regulatory subunit 4)
- POPDC1 (popeye domain cAMP effector 1)
- GIT1 (GIT ArfGAP 1)
- LAMTOR1 (late endosomal/lysosomal adaptor, MAPK and MTOR activator 1)
- TBC1D16 (TBC1 domain family member 16)
- PEX1 (peroxisomal biogenesis factor 1)
- PEX26 (peroxisomal biogenesis factor 26)
- KIF16B (kinesin family member 16B)
- UVRAG (UV radiation resistance associated)
- DTX3L (deltex E3 ubiquitin ligase 3L)
- PCSK5 (proprotein convertase subtilisin/kexin type 5)
- CALY (calcyon neuron specific vesicular protein)
- SMURF1 (SMAD specific E3 ubiquitin protein ligase 1)
- LGMN (legumain)
- SNX25 (sorting nexin 25)
- NEDD4 (NEDD4 E3 ubiquitin protein ligase)

Exact source: GO:0043112
